# HOXA5 (homeobox A5)

Organism: Homo sapiens
Source: ChEA3, Enrichr query co-occurrence library
Content: the 300 genes that most often appear with the factor in gene lists submitted for enrichment analysis

Co-occurring genes (299):
HOXA3 EGR1 FOS HOXA7 HOXA10 HOXA2 BHLHE40 RGS2 HOXA9 HOXA4 DDIT4 NCOA3 JUN TXNIP HOOK2 DLEC1 HOXA6 SOCS2 DDR2 HOXB5 KLF4 TSC22D3 AURKB CDKN1A PXDN
MYC DUSP6 SGK1 CXCL10 PPARG IER3 MEIS1 CXCR4 CCND1 TINAGL1 CCN2 MEST CYP1B1 DUSP12 HOXB3 LRIG1 IGFBP3 ADM MEIS2 COL1A1 HOXC6 OSER1 ID2 ZFP36 HOXB2
CEBPD ID3 GATD3 CAV1 TGFBI ATF3 HOXB6 FOXC1 ID1 TIMP3 IGFBP5 DUSP4 NR2F1 HOXA1 SOX4 BAMBI PTGS2 EGR2 GATA2 FHL2 BMP4 FOSB HOXB7 HMOX1 CCN1
CXXC1 EPAS1 VSIG2 CEBPA ETS1 CXCL12 NR2F2 GHR THBS1 CCL2 CXCL2 ZBTB16 ADAMTS1 DCN EMP1 HTRA1 GATA3 TGFBR3 ACTA2 MYL9 EDN1 SMAD3 CFH PDGFRA EFEMP1
NR4A2 GADD45B TBX2 RHOB CCND2 PTP4A3 CPA4 COL4A1 NFIB AKAP12 CEBPB NFIL3 ICAM1 PLPP3 MGP TIMP2 STAT1 MAFB MLF2 LOXL1 GDF15 CAVIN2 S100A4 KIT TFAP2A
SOX9 MYLK GADD45A INSIG1 IRX3 SOAT2 TNC BMP2 EBF1 DHRS3 COL5A1 APOE EDNRB IGFBP4 G0S2 GPX3 HOXC4 CSRP1 GNG11 EFNB2 SFRP1 DPYSL2 HOXC8 AQP1 ALDH1A1
APP CTDSP2 KLF6 MECOM TGFBR2 FOSL1 FN1 BTG2 ADRB2 CDC20 TRIB3 SPRY1 RAB31 FMO4 SOX2 VIM IGFBP6 BCL6 NRIP1 HOXB8 GATA6 ANXA1 TBX3 PXMP2 KLF2
SATB1 COL3A1 IGFBP2 SKAP2 IRS2 TIPARP EGR3 CDKN2A JUNB TCF7L2 TAGLN SELENOP PDLIM1 PRNP SPARC SNAI2 PLPPR3 POSTN ALDOC SERPINE1 CA2 COL1A2 GAS1 MMP9 ERRFI1
HMGA2 GRN PCDHB16 VCAN ARL4C KRT18 CCNA2 PLAT NR3C1 MRTFA GBP2 NPRL3 HSPB1 MMP2 TGFB3 RND3 FANCA SERPINE2 CELSR1 VEGFA WNT5A CDKN1B CEMIP2 PHLDA1 FOXA1
TRIB1 SPRY2 TNS1 BGN SLIT2 P4HA2 ENPP2 ITM2C FOXO1 GNAI1 ARID5B ZFP36L1 MATN2 POLR2D IL6 PDK4 NDRG1 HOXB4 HSPA2 RRM2 ZMIZ1 OLFML3 NFIA IRF1 S100A10
PMAIP1 LEF1 CAMK2N1 GJA1 NFKBIA IRF8 CFD BTG1 ENC1 ATP1B1 JAM2 HSPA1A PTGER4 ALDH1A3 KIF20A SERPINB8 PRRX1 MTHFD2 SESN1 PRKCH BCL2 NOTCH1 DUSP5 CD44 CDH11
CRYAB CAVIN1 HLX PYGL SMAD7 HOOK1 CD36 SNCA KLF9 FOXF1 SOCS3 NUSAP1 PTX3 PLK1 EFNA1 MEF2C PRICKLE1 SERPINF1 SMIM29 FADS1 TWIST1 APCDD1 LPL TOP2A
